GO term: atrial cardiac muscle cell action potential
Species: Mus musculus
Database: Gene Ontology annotations
Description: An action potential that occurs in an atrial cardiac muscle cell.
Identifier: GO:0086014
Parent terms: is a cardiac muscle cell action potential involved in contraction; part of atrial cardiac muscle cell to AV node cell signaling
Child terms with annotated genes: membrane depolarization during atrial cardiac muscle cell action potential (3); membrane repolarization during atrial cardiac muscle cell action potential (4)
Aspect: biological process
Evidence codes: IEA electronic annotation; IMP mutant phenotype; ISO sequence orthology

Genes annotated directly (2):
- Ank2 (ankyrin 2, brain): involved in, IMP PMID:21859974; ISO
- Nup155 (nucleoporin 155): acts upstream of or within, IMP (occurs in cardiac muscle cell; occurs in atrium cardiac muscle) PMID:19070573

Genes annotated directly: involved in, IEA; ISO (5):
- Kcna5 (potassium voltage-gated channel, shaker-related subfamily, member 5)
- Kcne5 (potassium voltage-gated channel subfamily E regulatory subunit 5)
- Scn3b (sodium channel, voltage-gated, type III, beta)
- Scn5a (sodium channel, voltage-gated, type V, alpha)
- Kcnq1 (potassium voltage-gated channel, subfamily Q, member 1)

Further genes annotated to more specific terms (4):
- Cacna1c (calcium channel, voltage-dependent, L type, alpha 1C subunit)
- Cacnb2 (calcium channel, voltage-dependent, beta 2 subunit)
- Kcnj5 (potassium inwardly-rectifying channel, subfamily J, member 5)
- Kcnn2 (potassium intermediate/small conductance calcium-activated channel, subfamily N, member 2)
